GOBP_REGULATION_OF_ANTIBACTERIAL_PEPTIDE_PRODUCTION
Mus musculus, MSigDB 2026.2.Mm, GO biological process

regulation of antibacterial peptide production

Exact source: GO:0002786

Members (6):
Ivl, Pgc, Klk7, Nod2, Ppl, Evpl
